MAP-kinase scaffold activity
Homo sapiens, Harmonizome dataset GO Molecular Function Annotations 2025

The binding activity of a molecule that functions as a physical support for the assembly of a multiprotein mitogen-activated protein kinase (MAPK) complex. Binds multiple kinases of the MAPKKK cascade, and also upstream signaling proteins, permitting those molecules to function in a coordinated way. Bringing together multiple enzymes and their substrates enables the signal to be transduced quickly and efficiently. (Gene Ontology, GO_0005078)

Link: http://amigo.geneontology.org/amigo/term/GO:0005078
Set type: molecular function
Association: gene-molecular function associations from curated gene annotations
Measurement: association by literature curation

Genes (11):
- KSR1 (kinase suppressor of ras 1)
- SH3RF1 (SH3 domain containing ring finger 1)
- MAPK8IP3 (mitogen-activated protein kinase 8 interacting protein 3)
- AKAP13 (A-kinase anchoring protein 13)
- MAPK8IP2 (mitogen-activated protein kinase 8 interacting protein 2)
- MAP2K2 (mitogen-activated protein kinase kinase 2)
- DUSP19 (dual specificity phosphatase 19)
- IQGAP1 (IQ motif containing GTPase activating protein 1)
- SPAG9 (sperm associated antigen 9)
- MAP2K1 (mitogen-activated protein kinase kinase 1)
- MAPK8IP1 (mitogen-activated protein kinase 8 interacting protein 1)
